# CCLFUPGI0005T

Organism: Homo sapiens
Source: Harmonizome dataset DepMap CRISPR Gene Dependency
Set type: cell line
Association: gene-cell line associations by sensitivity of cell line to gene knockdown
Measurement: relative cell proliferation

Stomach Adenocarcinoma cell line (Cancer Dependency Map)

Genes (730):
LRRTM3, VSIG1, SAMD8, SH2D4B, HTR1B, PPIF, KIRREL1, TSPAN14, TET1, KAT6B, DUSP29, AMOTL2, LILRA1, MAT1A, ENC1, HBEGF, NDST2, DUSP13B, MLLT3, SPTBN1, CSRNP1, PRKG1, SFTPD, PDGFA, ELF3,
CCDC25, BAIAP2L1, KRT1, CASZ1, PRDM16, SIAH1, CTNNA3, ARID5B, ELOVL6, TMEM41A, TMEM14B, ARMC3, CEP20, PSG1, RBM47, ANXA7, BACH1, C2CD3, CLINT1, KLF4, FITM2, INPP5A, LRMDA, RNF111, ARHGAP21,
RBM26, LHFPL2, DIPK2A, OSBPL11, WDR37, MORC4, TGFBR2, NFIC, TEX13B, LRRC26, ZFPM1, SFTPA1, VDR, OIT3, AKT1, NF2, CHCT1, CATSPER2, ABCG2, BCL6, EPS8, ADO, ESCO1, SOS2, NCOR2,
SFTPA2, SEC23A, CREM, ITGA5, FAT4, GDF7, TRAFD1, ZFAND2A, GARIN1B, GATA4, LRP11, PDGFRA, RAD54L2, CSNK1D, ZNF644, OR11L1, PDLIM7, HOXB1, GATAD2B, ZMIZ1, NUDT14, COMTD1, ROCK2, SEPHS1, AP1M1,
DND1, MBD1, CABCOCO1, SCNN1A, SLC25A53, CARD14, SSNA1, TGFBR1, POLR3GL, WWC2, RAP1GAP, C1orf216, IQGAP2, ASH1L, ZNF621, PIK3CB, DOCK5, SOX21, MSRB2, FOXA1, SYNPO2L, B3GALT6, GAB1, ASB7, ATP2C1,
TMEM201, PLEKHA6, ERICH5, CCDC85C, MARCKS, ERMAP, TTC39A, CDCA4, GPC1, ANK3, PLA2G12B, PTF1A, HDC, MOGAT1, PGAP4, KRT79, ABHD17C, MYOZ1, FASTKD4, MTA1, C11orf86, ARHGAP1, PLAU, GPR132, ADAMTS2,
DYDC1, PHLDA1, SLC9A2, ANKRD33, TTC16, B4GALT7, OR2Y1, ADCK2, HS2ST1, RNF146, PPP1R26, LATS2, PLEKHM2, DUSP16, ARHGAP12, IQGAP3, ZSWIM8, SLC39A5, ZNF280B, DAGLB, BEND3, GNG5, ADNP, CRHBP, ZBTB4,
YOD1, CAMK2G, RHOXF2, NAXD, COLEC11, KRT5, VEGFD, KRT85, LHCGR, TRH, CHD1, MARCHF10, NPTX2, EGR2, ASCC1, KLF13, A3GALT2, TMEM198, TMEM108, DNAAF5, FAM81A, AQP5, KRT84, FUCA1, CYTH2,
UBE2K, RTKN2, SCUBE2, RAB11B, DPH5, POMGNT2, ZNF618, INF2, PAK3, NHLH2, APOF, HSPA13, CD300E, PIAS1, OOEP, GRK2, SLC30A10, SLC37A2, PDE4A, ABCA10, ETFB, DNAJB2, RAX2, FGF18, ARSH,
MPDZ, GPBP1, TFE3, FUS, AHNAK, ARHGEF25, TXNDC17, POU4F2, PPIB, CCDC85A, SMAD2, CD300LB, SRPX, CRTAM, KCNA7, SPTAN1, NOS1AP, DLG3, SOX2, OR7D2, CYP27C1, PPM1A, FHIP1B, SLX4IP, MIXL1,
TMEM165, BCAP31, CDIP1, LNX2, ANAPC16, DOP1B, FUT7, KLHL30, DOT1L, FAM13C, ROPN1B, CAMK2N2, RGS9BP, TMC2, TJP3, ZNF503, RGS9, LRRC4, CCNY, LY86, ARMC8, OR7D4, DUSP8, KDM5B, DNAJB12,
PSG11, HOXC12, SCAF8, COQ10B, XPR1, SPCS1, NOX3, SCRIB, VSIG2, PLK3, NR1D2, TAAR2, LYZL6, FZD8, C1orf210, DIAPH2, CROCC, RFPL3, RAB40A, ARF3, MAPK1, EPHB4, ASAP3, ANO8, TBC1D8,
TOB2, TCF24, PITHD1, TMEM39A, LGALSL, NEK1, UQCC5, NABP2, OR8D4, KRT4, XBP1, ADK, SPIRE2, SLC19A3, BRPF1, PGP, EN2, KRT83, NCKAP5L, HBD, FAM174C, ESPNL, SRMS, ATP13A1, SMIM17,
ITGB2, SPATA2, DUSP4, SIVA1, MUSTN1, GIPC1, CTRB1, SHISAL2A, PDZD11, CRK, NR1H2, FAM20C, ZIC1, SV2C, PROM2, OTUB2, SNX20, B3GAT3, MLYCD, LRRC7, C19orf33, DRC2, ZMYM2, HYLS1, EIF3K,
KHSRP, UBE2A, SDR9C7, FHOD1, CORO1A, DCAF15, OR10G7, NHERF2, PRNP, RNH1, KANK1, UNC5B, HP1BP3, HHIPL1, ZIC4, TARBP2, DAPK3, STK40, NDRG1, CDK13, EIF4E2, HOXB4, KCNA1, GLTPD2, SEC22C,
WDR44, SLC39A11, STUM, OR52K2, ZBTB7A, NUDT13, ELF2, SLC5A8, DLGAP2, FSD1, MED13, ABCD1, RAF1, MYF5, PGAP2, COMT, KIF15, OR2B3, MAPKAPK2, MYH13, CERT1, ACOX1, DPH2, MMRN2, CDK5R2,
SOX9, ATM, PKNOX2, IL40, LENEP, MLEC, RHEBL1, SMYD5, FCN3, WDR11, LBR, CYP4F2, NUP188, HBZ, FAM186B, TALDO1, EXT2, THUMPD3, HS3ST6, CEP120, DMRTB1, INHBC, SSH3, GTF2H5, MYNN,
CHCHD6, DNALI1, TRMO, VPS39, SHOC2, TESK2, H1-7, NAT9, MBD2, KCNJ5, CLDN23, MICU1, S100A14, OR6C3, TMEM54, GPR158, KRTAP5-10, MCC, SLFN14, GBX1, CRYGB, OSBPL9, OR8S1, OR10A3, KRT86,
CCDC185, P2RX5, IFI27, DCPS, RNF167, CYREN, RTP4, SHC1, UGDH, APBA3, CAVIN2, TESMIN, CYTH1, DEDD2, GPS2, CREBBP, CELA3A, CCT8L2, VSIR, EPC1, GUCY1B1, DNASE1L3, SYNJ2, RASGRF2, TENT5A,
DENND1C, SEC24C, PER1, PPARGC1B, SOS1, FAM229A, PGLS, SOX18, PSMD10, KEAP1, SRL, PEX16, GSE1, ERCC6L, KRTAP10-10, KCTD12, ERICH1, OR52N4, USP1, DNAJC14, C3orf38, TSR3, CCDC169, RNASEH2C, CNIH4,
GON7, ADNP2, SP2, KRT6A, RBM18, OR1G1, SLC24A3, DCAF4L1, FBRSL1, SCT, PANX2, QTGAL, TRIB1, STK16, PLAC9, TECPR2, PIGQ, HMGXB3, DPH1, SOD3, TMEFF2, C14orf180, ELMO2, NKX6-2, RDH16,
TAPBPL, SLC25A37, ACER1, THBS1, NWD1, KDSR, FAM131C, SPACA4, ZEB1, MED23, TOR4A, EGFR, SPN, ABCC11, PGRMC2, ADRA1A, TNS1, BAG5, MAPKAP1, AAK1, DCSTAMP, CFAP70, CFC1, PCDHB1, ATF7IP,
ASB9, FBXW5, AP5B1, DCAF12, SIN3B, EXT1, CFAP410, SLC45A3, IPO5, GPR141, CHCHD5, CALCOCO1, AADACL2, SPANXN1, GNS, C1QL2, HMGN4, ARHGEF1, TMEM131L, OTOP3, CCDC170, SLC5A11, EIF4H, QRICH1, SREBF1,
SUSD3, TECR, OFD1, NHSL3, ATRX, DMRT1, DLEU7, SLC35F2, IFI27L2, CHST5, MRC2, GJB4, ETV2, SUPT7L, ANKRD17, STAC3, EIF5AL1, OSBPL2, HTR1A, MXRA8, CACNA1D, ITPRIP, CCSAP, GUCY2F, GABRE,
NAGS, CYB5B, FGF2, MTFMT, VIPAS39, ABHD16B, CEP41, SGSH, C10orf105, OR1L3, GFY, RNF31, TTC22, TRAF2, C1QL1, ARAF, LPCAT3, ARSG, KCNS3, CSNK1G2, PYHIN1, CKAP2L, RBPMS2, HEXB, ZNF229,
WFDC5, HEATR3, UBR7, AGO2, TRAT1, PCNT, CENPP, OR10H3, DCLK3, GLMN, SPAG9, KCNJ16, HECTD3, IVL, CEP350, LILRA2, TNFAIP2, CCDC177, UGP2, EXTL3, UBE2G2, ESYT2, ATAD5, PAXIP1, ACAN,
OR2J2, FMNL3, ARMC5, NRIP2, CPNE9, BSN, SPHK1, STAB1, ACE, ALDH1A2, CLUH, SEPTIN2, ECHDC2, WIPI1, HOXB2, GPRC5B, POU3F1, LCMT1, EIF3L, TMEM26, FAM181B, SERPINB1, TMIE, OXSM, RPL3L,
SLC35B2, GATA6, RICTOR, SCN4A, TBL1XR1, STAG2, PLEKHJ1, WIF1, HIKESHI, HSP90AA1, ZNF543, LILRB5, CAMLG, RIOK3, ARX, FCHSD2, KRTAP6-1, CLDN3, SCX, BIRC2, OR6C75, SPRR4, TEDC1, THAP10, NAB2,
DMRTA1, CABP7, ASPNAT, ENSA, LRRC57, MTCH1, SDC1, FGD2, NOTCH2, NDUFS6, VWA5A, TEDDM1, NPBWR2, PRAMEF2, MICALL2, SLC4A8, SMARCD1, LIN7A, ELAVL1, TIRAP, SUMF1, IREB2, TNFSF13B, MGAT5B, CEP43,
SNX3, PTP4A1, FASN, OR6F1, CBLN4

Link: https://depmap.org/portal/cell_line/ACH-002446
